# positive regulation of protein deubiquitination

Organism: Homo sapiens
Source: Gene Ontology annotations
Aspect: biological process
Evidence codes: IDA direct assay; IEA electronic annotation; IMP mutant phenotype; ISS sequence or structural similarity

Any process that activates or increases the frequency, rate or extent of protein deubiquitination.

Genes annotated directly (4):
- TANK (TRAF family member associated NFKB activator): involved in, IMP PMID:25861989
- ZC3H12A (zinc finger CCCH-type containing 12A): involved in, IMP PMID:25861989
- TNIP1 (TNFAIP3 interacting protein 1): involved in, IDA PMID:16684768
- FAM170A (family with sequence similarity 170 member A): involved in, ISS; IEA

Further genes annotated to more specific terms (2):
NOP53, VCP

Identifier: GO:1903003
Synonyms: positive regulation of deubiquitination; positive regulation of protein deubiquitinylation; positive regulation of protein deubiquitylation; up regulation of deubiquitination; up regulation of protein deubiquitination; up regulation of protein deubiquitinylation
Parent terms: is a regulation of protein deubiquitination; is a positive regulation of protein modification by small protein conjugation or removal
Regulates: positively regulates protein deubiquitination
Child terms with annotated genes: positive regulation of protein K63-linked deubiquitination (2)
